# PMC9593712-mmc1.docx-1-NOBOX NOBOX

Organism: Homo sapiens
Source: Enrichr library Rummagene transcription factors
Set type: gene sets mined from supplementary tables of open-access papers
Resource: https://rummagene.com/

Genes (38):
- NSMF (NMDA receptor synaptonuclear signaling and neuronal migration factor)
- NRIP1 (nuclear receptor interacting protein 1)
- PDGFA (platelet derived growth factor subunit A)
- NOS3 (nitric oxide synthase 3)
- PCNT (pericentrin)
- PAX4 (paired box 4)
- ORC4 (origin recognition complex subunit 4)
- ORC6 (origin recognition complex subunit 6)
- NUP107 (nucleoporin 107)
- PAPPA2 (pappalysin 2)
- PAX8 (paired box 8)
- NR5A1 (nuclear receptor subfamily 5 group A member 1)
- NPPC (natriuretic peptide C)
- PCK1 (phosphoenolpyruvate carboxykinase 1)
- PDE11A (phosphodiesterase 11A)
- NOTCH2 (notch receptor 2)
- P4HB (prolyl 4-hydroxylase subunit beta)
- ORC1 (origin recognition complex subunit 1)
- NRAS (NRAS proto-oncogene, GTPase)
- NR0B2 (nuclear receptor subfamily 0 group B member 2)
- PCYT1A (phosphate cytidylyltransferase 1A, choline)
- NR3C1 (nuclear receptor subfamily 3 group C member 1)
- OBSL1 (obscurin like cytoskeletal adaptor 1)
- OLAH (oleoyl-ACP hydrolase)
- OTX2 (orthodenticle homeobox 2)
- PAPPA (pappalysin 1)
- NR0B1 (nuclear receptor subfamily 0 group B member 1)
- OSTM1 (osteoclastogenesis associated transmembrane protein 1)
- NSD1 (nuclear receptor binding SET domain protein 1)
- PCSK1 (proprotein convertase subtilisin/kexin type 1)
- PC (pyruvate carboxylase)
- NR2F2 (nuclear receptor subfamily 2 group F member 2)
- OTUD4 (OTU deubiquitinase 4)
- NPR2 (natriuretic peptide receptor 2)
- PCSK9 (proprotein convertase subtilisin/kexin type 9)
- PAPSS2 (3'-phosphoadenosine 5'-phosphosulfate synthase 2)
- NPR3 (natriuretic peptide receptor 3)
- PAX6 (paired box 6)

Study: PMC9593712
